# Wnt signaling pathway involved in midbrain dopaminergic neuron differentiation (GO:1904953)

Organism: Mus musculus
Source: miEAA, GO Annotations indirect mature

microRNAs (5):
mmu-miR-1192 mmu-miR-146a-5p mmu-miR-26a-5p mmu-miR-324-3p mmu-miR-495-3p
